autosomal dominant Robinow syndrome 2
Mus musculus, Alliance of Genome Resources disease annotations

A Robinow syndrome characterized by autosomal dominant inheritance of mesomelic limb shortening, genital hypoplasia, and distinctive facial features that has material basis in heterozygous mutation in the DVL1 gene on chromosome 1p36.

Identifier: DOID:0060765
Synonyms: DRS2; DVL1-RELATED CONDITION
Parent terms: is a autosomal dominant disease; is a Robinow syndrome
Evidence codes: IEA electronic annotation

Associated genes (1):
- Dvl1 (dishevelled segment polarity protein 1): implicated via orthology, IEA based on DVL1 (Hsa)
